Organism: Homo sapiens
Source: Harmonizome dataset Roadmap Epigenomics Histone Modification Site Profiles
Set type: histone modification site profile
Association: gene-histone modification site profile associations by modification of histone near gene in cell or tissue
Measurement: histone DNA-binding by ChIP-seq

Genes (134):
MIR4684, KRTAP19-2, PLD4, MAP7D2, GNL3L, SDR42E1, CD40LG, CA10, SNX16, PRSS58, TNK1, MTRNR2L10, USP51, GPR6, ISL2, LOC146481, ZNF663P, RHOBTB1, PCDHGB5, OPN1SW, NOS3, GLB1L3, SCN10A, SLC35A2, NECAB1,
MIR374B, MIR514B, TSPAN6, CRIPAK, NRK, MAB21L2, MIR3689D1, GHSR, POM121L2, MIR23C, HOXD10, OR4A16, CACNG1, CNGA3, NAPSB, MIR519B, KRTAP12-4, DIO2, RIC3, ROCK1P1, OR2C1, SLC13A5, CYSLTR2, MIR374C, MIR663A,
LOC400620, CCDC185, SLC34A2, SNORD115-11, LOC90246, CXCL14, OR10A5, SNORD115-29, SERPINA9, ASIC2, RIMBP2, ZCCHC12, NKX2-6, SIRPB1, ASTN1, OR13A1, SPRR3, SNORD115-3, LOC285593, MIR421, DOCK2, SNORA11B, OR2AT4, POU4F1, DCANP1,
MIR890, FBXO39, MIR888, MIR4420, MAGEC1, LYZL4, SPATA31H1, LOC100500773, DEFB128, LYLDT1, ZPBP2, NKAPL, NTMT2, VGLL1, RANBP17, KCNK16, FOXI3, SHE, MIR488, MIR323B, TREML3P, MYF5, GDPD2, LRG1, FBLL1,
NPFFR1, BAAT, PDHA2, MIR545, SSTR1, LHX9, SNORA11, ZIC3, UCP1, ANKRD34B, NAP1L6P, TDRD10, MIR374A, RNF130, ARHGAP39, C1QL4, ACTN2, RSPO4, GHRH, SCGB1D2, LAS1L, PER3P1, FERD3L, PIK3R5, SNORD115-47,
RBMX2, LOC285889, OR10J5, IL1RAPL1, LINC00261, PGK1, SNORD115-24, CFAP144P1, NUP62CL

Gene set: H3K9me3_Mesenchymal Stem Cell Derived Adipocyte Cultured Cells
